Organism: Bos taurus
Source: Gene Ontology annotations
Aspect: biological process
Evidence codes: IEA electronic annotation

Genes annotated directly (2):
- NEDD4L (NEDD4 like E3 ubiquitin protein ligase): involved in, IEA
- KCNH2 (potassium voltage-gated channel subfamily H member 2): involved in, IEA

Further genes annotated to more specific terms (3):
- IGF1 (insulin like growth factor 1)
- KCNRG (potassium channel regulator)
- NEDD4 (NEDD4 E3 ubiquitin protein ligase)

GO term: negative regulation of potassium ion transmembrane transport
Any process that stops, prevents or reduces the frequency, rate or extent of potassium ion transmembrane transport.
Identifier: GO:1901380
Synonyms: down regulation of potassium ion transmembrane transport; down-regulation of potassium ion transmembrane transport; downregulation of potassium ion transmembrane transport; negative regulation of potassium ion membrane transport
Parent terms: is a negative regulation of potassium ion transport; is a regulation of potassium ion transmembrane transport; is a negative regulation of cation transmembrane transport
Regulates: negatively regulates potassium ion transmembrane transport
Child terms with annotated genes: negative regulation of potassium ion transmembrane transporter activity (2); negative regulation of potassium ion export across plasma membrane (3)
